# vascular endothelial cell proliferation (GO:0101023)

Organism: Mus musculus
Source: miEAA, GO Annotations indirect mature

microRNAs (6):
mmu-miR-301b-3p mmu-miR-124-3p mmu-miR-9-5p mmu-miR-26a-5p mmu-miR-19b-3p mmu-miR-7b-5p
